Disease: primary pigmented nodular adrenocortical disease 3
Species: Xenopus tropicalis
Database: Alliance of Genome Resources disease annotations
Description: A primary pigmented nodular adrenocortical disease that has material basis in heterozygous mutation in the PDE8B gene on chromosome 5q13.3.
Identifier: DOID:0070548
Synonyms: adrenal Cushing syndrome, due to PPNAD3; PPNAD3
Parent terms: is a primary pigmented nodular adrenocortical disease
Evidence codes: IEA electronic annotation

Associated genes (1):
- pde8b (phosphodiesterase 8B): implicated via orthology, IEA based on PDE8B (Hsa)
